enlarged urinary bladder
Mus musculus, Mouse Genome Informatics, Mammalian Phenotype annotations of single-gene genotypes

increased size of the distensible musculomembranous organ that serves to collect and store urine excreted by the kidneys

Identifier: MP:0011874
Synonyms: increased urinary bladder size
Parent terms: is a abnormal urinary bladder morphology; is a organomegaly

Genes whose perturbation gives this phenotype (102):
- Dach2 (dachshund family transcription factor 2): Dach2<em1(IMPC)Ccpcz>/Dach2<em1(IMPC)Ccpcz>
- Gbx1 (gastrulation brain homeobox 1): Gbx1<tm1b(KOMP)Wtsi>/Gbx1<tm1b(KOMP)Wtsi>
- Ggh (gamma-glutamyl hydrolase): Ggh<em1(IMPC)Tcp>/Ggh<em1(IMPC)Tcp>
- Upk1a (uroplakin 1A): Upk1a<em2Mgef>/Upk1a<em2Mgef> PMID:36042152
- Ddb1 (damage specific DNA binding protein 1): Ddb1<em1(IMPC)Ccpcz>/Ddb1<+>
- Slc30a2 (solute carrier family 30 (zinc transporter), member 2): Slc30a2<em1(IMPC)Tcp>/Slc30a2<+>
- Dym (dymeclin): Dym<em1(IMPC)Tcp>/Dym<em1(IMPC)Tcp>
- Myh8 (myosin, heavy polypeptide 8, skeletal muscle, perinatal): Myh8<em1(IMPC)Tcp>/Myh8<+>
- Ssu2 (ssu-2 homolog): Ssu2<em1(IMPC)Ccpcz>/Ssu2<em1(IMPC)Ccpcz>
- Mogat1 (monoacylglycerol O-acyltransferase 1): Mogat1<em1(IMPC)Hmgu>/Mogat1<em1(IMPC)Hmgu>
- Ppfibp2 (PTPRF interacting protein, binding protein 2 (liprin beta 2)): Ppfibp2<em1(IMPC)Tcp>/Ppfibp2<em1(IMPC)Tcp>
- Col6a3 (collagen, type VI, alpha 3): Col6a3<em1(IMPC)Tcp>/Col6a3<em1(IMPC)Tcp>
- Tanc1 (tetratricopeptide repeat, ankyrin repeat and coiled-coil containing 1): Tanc1<em1(IMPC)Tcp>/Tanc1<em1(IMPC)Tcp>
- Ubtf (upstream binding transcription factor, RNA polymerase I): Ubtf<em1(IMPC)Mbp>/Ubtf<+>
- Polr3a (polymerase (RNA) III (DNA directed) polypeptide A): Polr3a<em2(IMPC)Tcp>/Polr3a<+>
- Zfyve26 (zinc finger, FYVE domain containing 26): Zfyve26<tm1.1Cahb>/Zfyve26<tm1.1Cahb> PMID:24367272
- Ctps1 (cytidine 5'-triphosphate synthase 1): Ctps1<em1(IMPC)Tcp>/Ctps1<+>
- Nexmif (neurite extension and migration factor): Nexmif<em1(IMPC)Tcp>/Y
- Foxr1 (forkhead box R1): Foxr1<em1(IMPC)Tcp>/Foxr1<+>
- Dync2i1 (dynein 2 intermediate chain 1): Dync2i1<em1(IMPC)Tcp>/Dync2i1<+>
- Bdp1 (B double prime 1, subunit of RNA polymerase III transcription initiation factor IIIB): Bdp1<em1(IMPC)Tcp>/Bdp1<+>
- Rnd2 (Rho family GTPase 2): Rnd2<em1(IMPC)Mbp>/Rnd2<em1(IMPC)Mbp>
- Vps33a (VPS33A CORVET/HOPS core subunit): Vps33a<em2(IMPC)Tcp>/Vps33a<+>
- Alg6 (ALG6 alpha-1,3-glucosyltransferase): Alg6<em1(IMPC)Tcp>/Alg6<+>
- Rab39b (RAB39B, member RAS oncogene family): Rab39b<em1(IMPC)Tcp>/Y
- Rabgap1 (RAB GTPase activating protein 1): Rabgap1<tm1b(EUCOMM)Hmgu>/Rabgap1<tm1b(EUCOMM)Hmgu>
- Calcoco1 (calcium binding and coiled coil domain 1): Calcoco1<em1(IMPC)H>/Calcoco1<em1(IMPC)H>
- Katnal2 (katanin p60 subunit A-like 2): Katnal2<em1(IMPC)Tcp>/Katnal2<em1(IMPC)Tcp>
- Ulk3 (unc-51-like kinase 3): Ulk3<em2(IMPC)Tcp>/Ulk3<em2(IMPC)Tcp>
- Psma8 (proteasome subunit alpha 8): Psma8<em1(IMPC)Tcp>/Psma8<em1(IMPC)Tcp>
- Ypel2 (yippee like 2): Ypel2<em1(IMPC)Tcp>/Ypel2<em1(IMPC)Tcp>
- Cckar (cholecystokinin A receptor): Cckar<tm1b(EUCOMM)Hmgu>/Cckar<tm1b(EUCOMM)Hmgu>
- Rttn (rotatin): Rttn<em1(IMPC)Tcp>/Rttn<+>
- Syce2 (synaptonemal complex central element protein 2): Syce2<em1(IMPC)Tcp>/Syce2<em1(IMPC)Tcp>
- Fuca1 (fucosidase, alpha-L- 1, tissue): Fuca1<tm1Tlub>/Fuca1<tm1Tlub> PMID:27491075
- Mgrn1 (mahogunin, ring finger 1): Mgrn1<em1(IMPC)Tcp>/Mgrn1<+>
- Dnai2 (dynein axonemal intermediate chain 2): Dnai2<em1(IMPC)Tcp>/Dnai2<+>
- Phip (pleckstrin homology domain interacting protein): Phip<em1(IMPC)Tcp>/Phip<+>
- Entr1 (endosome associated trafficking regulator 1): Entr1<em1(IMPC)Mbp>/Entr1<em1(IMPC)Mbp>
- Erlin1 (ER lipid raft associated 1): Erlin1<em1(IMPC)Tcp>/Erlin1<em1(IMPC)Tcp>
- Tmem74 (transmembrane protein 74): Tmem74<em1(IMPC)Tcp>/Tmem74<em1(IMPC)Tcp>
- Hgsnat (heparan-alpha-glucosaminide N-acetyltransferase): Hgsnat<em4(IMPC)Tcp>/Hgsnat<em4(IMPC)Tcp>
- Arih1 (ariadne RBR E3 ubiquitin protein ligase 1): Arih1<em1(IMPC)Tcp>/Arih1<+>
- Golt1b (golgi transport 1B): Golt1b<tm1b(EUCOMM)Wtsi>/Golt1b<tm1b(EUCOMM)Wtsi>
- Slc3a1 (solute carrier family 3, member 1): Slc3a1<tm1.1(KOMP)Vlcg>/Slc3a1<tm1.1(KOMP)Vlcg>
- H2bc4 (H2B clustered histone 4): H2bc4<em1(IMPC)Tcp>/H2bc4<em1(IMPC)Tcp>
- Atl3 (atlastin GTPase 3): Atl3<em1(IMPC)Tcp>/Atl3<em1(IMPC)Tcp>
- Dbndd2 (dysbindin domain containing 2): Dbndd2<tm1b(EUCOMM)Wtsi>/Dbndd2<tm1b(EUCOMM)Wtsi>
- Nhsl2 (NHS like 2): Nhsl2<em1(IMPC)Tcp>/Y
- Gars1 (glycyl-tRNA synthetase 1): Gars1<em1(IMPC)Tcp>/Gars1<+>
- Edc3 (enhancer of mRNA decapping 3): Edc3<em1(IMPC)Tcp>/Edc3<+>
- C2cd3 (C2 calcium-dependent domain containing 3): C2cd3<em1(IMPC)Tcp>/C2cd3<+>
- Top2a (topoisomerase (DNA) II alpha): Top2a<em2(IMPC)Tcp>/Top2a<+>
- Kctd3 (potassium channel tetramerisation domain containing 3): Kctd3<em1(IMPC)Tcp>/Kctd3<+>
- Polr3d (polymerase (RNA) III (DNA directed) polypeptide D): Polr3d<em1(IMPC)Tcp>/Polr3d<+>
- MGI:3641657: Gm10800<em1(IMPC)Mbp>/Gm10800<em1(IMPC)Mbp>
- Spns3 (SPNS lysolipid transporter 3, sphingosine-1-phosphate (putative)): Spns3<em1(IMPC)Tcp>/Spns3<em1(IMPC)Tcp>
- Gls2 (glutaminase 2 (liver, mitochondrial)): Gls2<em1(IMPC)Tcp>/Gls2<em1(IMPC)Tcp>
- Jade2 (jade family PHD finger 2): Jade2<em1(IMPC)Tcp>/Jade2<em1(IMPC)Tcp>
- Fbxw10 (F-box and WD-40 domain protein 10): Fbxw10<em1(IMPC)Tcp>/Fbxw10<em1(IMPC)Tcp>
- Arrdc4 (arrestin domain containing 4): Arrdc4<em1(IMPC)Tcp>/Arrdc4<em1(IMPC)Tcp>
- Crx (cone-rod homeobox): Crx<em1(IMPC)Ccpcz>/Crx<em1(IMPC)Ccpcz>
- Mical2 (microtubule associated monooxygenase, calponin and LIM domain containing 2): Mical2<em1(IMPC)Tcp>/Mical2<em1(IMPC)Tcp>
- Alad (aminolevulinate, delta-, dehydratase): Alad<em1(IMPC)Tcp>/Alad<+>
- Pcdhb13 (protocadherin beta 13): Pcdhb13<em1(IMPC)Tcp>/Pcdhb13<em1(IMPC)Tcp>
- Trim13 (tripartite motif-containing 13): Trim13<em1(IMPC)Tcp>/Trim13<em1(IMPC)Tcp>
- Tenm4 (teneurin transmembrane protein 4): Tenm4<em1(IMPC)Tcp>/Tenm4<em1(IMPC)Tcp>
- Pramel1 (PRAME like 1): Pramel1<em1(IMPC)Tcp>/Pramel1<em1(IMPC)Tcp>
- Larp1 (La ribonucleoprotein 1, translational regulator): Larp1<em1(IMPC)Mbp>/Larp1<+>
- Hdgfl3 (HDGF like 3): Hdgfl3<em1(IMPC)Tcp>/Hdgfl3<em1(IMPC)Tcp>
- Rnf128 (ring finger protein 128): Rnf128<tm1.1(KOMP)Vlcg>/Y
- Plekha5 (pleckstrin homology domain containing A5): Plekha5<em1(IMPC)Tcp>/Plekha5<em1(IMPC)Tcp>
- Ptch2 (patched 2): Ptch2<tm3b(EUCOMM)Hmgu>/Ptch2<tm3b(EUCOMM)Hmgu>
- Rad54l2 (RAD54 like 2 (S. cerevisiae)): Rad54l2<em1(IMPC)Tcp>/Rad54l2<+>
- Dip2c (disco interacting protein 2 homolog C): Dip2c<em1(IMPC)Tcp>/Dip2c<+>
- Mrgprb2 (MAS-related GPR, member B2): Mrgprb2<em1(IMPC)Tcp>/Mrgprb2<em1(IMPC)Tcp>
- Polr1b (polymerase (RNA) I polypeptide B): Polr1b<em1(IMPC)Tcp>/Polr1b<+>
- Katnal1 (katanin p60 subunit A-like 1): Katnal1<em1(IMPC)Tcp>/Katnal1<+>
- Fbxo25 (F-box protein 25): Fbxo25<em1(IMPC)Ccpcz>/Fbxo25<em1(IMPC)Ccpcz>
- Gramd2a (GRAM domain containing 2A): Gramd2a<em1(IMPC)Tcp>/Gramd2a<em1(IMPC)Tcp>
- Fhip1b (FHF complex subunit HOOK interacting protein 1B): Fhip1b<em1(IMPC)Tcp>/Fhip1b<em1(IMPC)Tcp>
- Adamtsl3 (ADAMTS-like 3): Adamtsl3<em1(IMPC)Tcp>/Adamtsl3<em1(IMPC)Tcp>
- Btf3 (basic transcription factor 3): Btf3<em1(IMPC)Tcp>/Btf3<+>
- Slc36a1 (solute carrier family 36 (proton/amino acid symporter), member 1): Slc36a1<em1(IMPC)Tcp>/Slc36a1<+>
- Nelfa (negative elongation factor complex member A, Whsc2): Nelfa<em1(IMPC)Tcp>/Nelfa<+>
- Disp3 (dispatched RND transporter family member 3): Disp3<em1(IMPC)Mbp>/Disp3<em1(IMPC)Mbp>
- Hsd17b4 (hydroxysteroid (17-beta) dehydrogenase 4): Hsd17b4<em1(IMPC)Tcp>/Hsd17b4<+>
- Lmod3 (leiomodin 3 (fetal)): Lmod3<em1(IMPC)Mbp>/Lmod3<em1(IMPC)Mbp>
- Brd9 (bromodomain containing 9): Brd9<em1(IMPC)Tcp>/Brd9<+>
- Zfp236 (zinc finger protein 236): Zfp236<em1(IMPC)Mbp>/Zfp236<+>
- Atp8b1 (ATPase, class I, type 8B, member 1): Atp8b1<em1(IMPC)Tcp>/Atp8b1<em1(IMPC)Tcp>
- Snd1 (staphylococcal nuclease and tudor domain containing 1): Snd1<em1(IMPC)Tcp>/Snd1<+>
- Myo6 (myosin VI): Myo6<em1(IMPC)Tcp>/Myo6<em1(IMPC)Tcp>
- Clcnkb (chloride channel, voltage-sensitive Kb): Clcnkb<em1(IMPC)Mbp>/Clcnkb<em1(IMPC)Mbp>
- Tmem8b (transmembrane protein 8B): Tmem8b<em1(IMPC)Tcp>/Tmem8b<+>
- Tceal3 (transcription elongation factor A (SII)-like 3): Tceal3<em1(IMPC)Tcp>/Y
- Skic3 (SKI3 subunit of superkiller complex): Skic3<em1(IMPC)Tcp>/Skic3<+>
- Ptp4a1 (protein tyrosine phosphatase 4a1): Ptp4a1<em2(IMPC)Tcp>/Ptp4a1<em2(IMPC)Tcp>
- Aass (aminoadipate-semialdehyde synthase): Aass<em1(IMPC)Tcp>/Aass<em1(IMPC)Tcp>
- Cdk12 (cyclin dependent kinase 12): Cdk12<em1(IMPC)Tcp>/Cdk12<+>
- Pgbd1 (piggyBac transposable element derived 1): Pgbd1<em1(IMPC)Tcp>/Pgbd1<em1(IMPC)Tcp>
- Prdm4 (PR domain containing 4): Prdm4<tm1b(EUCOMM)Hmgu>/Prdm4<tm1b(EUCOMM)Hmgu>
